Gene list: Muscle weakness of upper limb
Species: Homo sapiens
Database: Enrichr library DisGeNET
Set type: genes associated with a disease
Resource: https://www.disgenet.org

Genes (9):
EGR2 FGD4 GYG1 LMNA BSCL2 MPZ SH3TC2 GARS1 YARS1
